Buceros rhinoceros silvestris: curated Gene Ontology annotations
Source: UniProt-GOA
Evidence codes: ISS sequence or structural similarity

bicellular tight junction (cellular component, GO:0005923)
- N320_12952 (Alpha-actinin-1): located in, ISS

cell body (cellular component, GO:0044297)
- N320_00453 (Actin, alpha skeletal muscle): located in, ISS (part of mesenchymal stem cell)
- N320_08770 (Actin, aortic smooth muscle): located in, ISS (part of mesenchymal stem cell)

cell leading edge (cellular component, GO:0031252)
- N320_03594 (Cysteine and glycine-rich protein 1): located in, ISS
- N320_12952: located in, ISS

chromatin (cellular component, GO:0000785)
- N320_12928 (High mobility group protein B2): located in, ISS

cytoplasm (cellular component, GO:0005737)
- N320_03594: located in, ISS
- N320_03538 (Histidine kinase/HSP90-like ATPase domain-containing protein): located in, ISS
- N320_12417 (Eukaryotic translation initiation factor 2 subunit 1): located in, ISS
- N320_12928: located in, ISS
- N320_07769 (superoxide dismutase): located in, ISS (part of pigmented layer of retina; part of outer plexiform layer of retina; part of retinal ganglion cell; part of camera-type eye photoreceptor cell)
- N320_00453: located in, ISS (part of mesenchymal stem cell)
- N320_11508 (Glucocorticoid receptor): located in, ISS
- N320_00478 (Eukaryotic translation initiation factor 4E): located in, ISS
- N320_08770: located in, ISS (part of mesenchymal stem cell)

dense body (cellular component, GO:0097433)
- N320_12952: located in, ISS

extracellular region (cellular component, GO:0005576)
- N320_12928: located in, ISS
- N320_08312 (Growth/differentiation factor 8): located in, ISS
- N320_02638 (Thyroglobulin type-1 domain-containing protein): located in, ISS
- N320_09935 (Prolactin): located in, ISS
- N320_06739 (Ribosome receptor lysine/proline rich domain-containing protein): located in, ISS

filopodium (cellular component, GO:0030175)
- N320_00453: located in, ISS (part of mesenchymal stem cell)
- N320_08770: located in, ISS (part of mesenchymal stem cell)

focal adhesion (cellular component, GO:0005925)
- N320_03594: located in, ISS
- N320_12952: located in, ISS
- N320_07138 (Paxillin): located in, ISS

inner dense plaque of desmosome (cellular component, GO:0090637)
- N320_12952: located in, ISS

lamellipodium (cellular component, GO:0030027)
- N320_12952: located in, ISS
- N320_00453: located in, ISS (part of mesenchymal stem cell)
- N320_08770: located in, ISS (part of mesenchymal stem cell)

lateral plasma membrane (cellular component, GO:0016328)
- N320_12952: located in, ISS

nucleus (cellular component, GO:0005634)
- N320_01845 (Prospero domain-containing protein): located in, ISS
- N320_03538: located in, ISS
- N320_02054 (c-SKI SMAD4-binding domain-containing protein): located in, ISS
- N320_12928: located in, ISS
- N320_11508: located in, ISS
- N320_00495 (Actin-related protein 6): located in, ISS

outer dense plaque of desmosome (cellular component, GO:0090636)
- N320_12952: located in, ISS

perinuclear region of cytoplasm (cellular component, GO:0048471)
- N320_00478: located in, ISS
- N320_06739: located in, ISS

plasma membrane (cellular component, GO:0005886)
- N320_02786 (Protein kinase C alpha type): located in, ISS
- N320_07138: located in, ISS
- N320_00268 (G-protein coupled receptors family 1 profile domain-containing protein): located in, ISS

sarcolemma (cellular component, GO:0042383)
- N320_12952: located in, ISS

secretory granule (cellular component, GO:0030141)
- N320_06739: located in, ISS

smooth muscle dense body (cellular component, GO:0030486)
- N320_12952: located in, ISS

stress fiber (cellular component, GO:0001725)
- N320_03594: located in, ISS
- N320_12952: located in, ISS
- N320_07138: located in, ISS

terminal web (cellular component, GO:1990357)
- N320_12952: located in, ISS

transcription regulator complex (cellular component, GO:0005667)
- N320_02054: part of, ISS

zonula adherens (cellular component, GO:0005915)
- N320_12952: located in, ISS

DNA binding, bending (molecular function, GO:0008301)
- N320_12928: enables, ISS
- N320_01548 (High mobility group protein B3): enables, ISS

DNA-binding transcription factor binding (molecular function, GO:0140297)
- N320_02054: enables, ISS
- N320_00478: enables, ISS

G protein-coupled receptor activity (molecular function, GO:0004930)
- N320_00268: enables, ISS

alpha-actinin binding (molecular function, GO:0051393)
- N320_12952: enables, ISS

calcium ion binding (molecular function, GO:0005509)
- N320_08018 (Troponin C, slow skeletal and cardiac muscles): enables, ISS

carbon monoxide binding (molecular function, GO:0070025)
- N320_07769: enables, ISS

cis-regulatory region sequence-specific DNA binding (molecular function, GO:0000987)
- N320_12928: enables, ISS

enzyme binding (molecular function, GO:0019899)
- N320_00478: enables, ISS

eukaryotic initiation factor 4G binding (molecular function, GO:0031370)
- N320_00478: enables, ISS

four-way junction DNA binding (molecular function, GO:0000400)
- N320_12928: enables, ISS
- N320_01548: enables, ISS

oxygen binding (molecular function, GO:0019825)
- N320_07769: enables, ISS

peptide hormone binding (molecular function, GO:0017046)
- N320_00268: enables, ISS

protein domain specific binding (molecular function, GO:0019904)
- N320_02054: enables, ISS

protein homodimerization activity (molecular function, GO:0042803)
- N320_02054: enables, ISS
- N320_12952: enables, ISS

sequence-specific DNA binding (molecular function, GO:0043565)
- N320_02054: enables, ISS

transmembrane signaling receptor activity (molecular function, GO:0004888)
- N320_00268: enables, ISS

vinculin binding (molecular function, GO:0017166)
- N320_12952: enables, ISS
- N320_07138: enables, ISS

DNA geometric change (biological process, GO:0032392)
- N320_12928: involved in, ISS
- N320_01548: involved in, ISS

absorption of visible light (biological process, GO:0016038)
- N320_08216 (Rhodopsin): involved in, ISS

calcium-mediated signaling (biological process, GO:0019722)
- N320_00268: involved in, ISS

chondrocyte development (biological process, GO:0002063)
- N320_11080 (receptor protein serine/threonine kinase): involved in, ISS

defense response to Gram-negative bacterium (biological process, GO:0050829)
- N320_12928: involved in, ISS

defense response to Gram-positive bacterium (biological process, GO:0050830)
- N320_12928: involved in, ISS

endochondral bone morphogenesis (biological process, GO:0060350)
- N320_11080: involved in, ISS

epithelial to mesenchymal transition involved in endocardial cushion formation (biological process, GO:0003198)
- N320_06739: involved in, ISS

inflammatory response to antigenic stimulus (biological process, GO:0002437)
- N320_12928: involved in, ISS

light absorption (biological process, GO:0016037)
- N320_08216: involved in, ISS

mRNA stabilization (biological process, GO:0048255)
- N320_11065 (Glucagon / GIP / secretin / VIP family domain-containing protein): involved in, ISS

mesenchyme migration (biological process, GO:0090131)
- N320_00453: involved in, ISS
- N320_08770: involved in, ISS

muscle cell proliferation (biological process, GO:0033002)
- N320_08312: involved in, ISS

negative regulation of DNA-templated transcription (biological process, GO:0045892)
- N320_02054: involved in, ISS

negative regulation of chondrocyte proliferation (biological process, GO:1902731)
- N320_11080: involved in, ISS

negative regulation of gene expression (biological process, GO:0010629)
- N320_12928: involved in, ISS

negative regulation of myoblast proliferation (biological process, GO:2000818)
- N320_08312: involved in, ISS

negative regulation of satellite cell differentiation (biological process, GO:1902725)
- N320_08957 (Glypican-1): involved in, ISS
- N320_08312: involved in, ISS

negative regulation of skeletal muscle satellite cell proliferation (biological process, GO:1902723)
- N320_08957: involved in, ISS
- N320_08312: involved in, ISS

positive regulation of cartilage development (biological process, GO:0061036)
- N320_11080: involved in, ISS

positive regulation of gene expression (biological process, GO:0010628)
- N320_12928: involved in, ISS
- N320_00453: involved in, ISS (has input UniProtKB:E1C3A6)
- N320_08770: involved in, ISS (has input UniProtKB:E1C3A6)

positive regulation of skeletal muscle satellite cell differentiation (biological process, GO:1902726)
- N320_08957: involved in, ISS

positive regulation of skeletal muscle satellite cell proliferation (biological process, GO:1902724)
- N320_08957: involved in, ISS

prolactin secretion (biological process, GO:0070459)
- N320_11065: involved in, ISS

protein sumoylation (biological process, GO:0016925)
- N320_00806 (Small ubiquitin-related modifier): involved in, ISS

proteoglycan biosynthetic process (biological process, GO:0030166)
- N320_11080: involved in, ISS

regulation of neurogenesis (biological process, GO:0050767)
- N320_12928: involved in, ISS

regulation of stem cell proliferation (biological process, GO:0072091)
- N320_12928: involved in, ISS

response to antibiotic (biological process, GO:0046677)
- N320_03538: involved in, ISS

response to cold (biological process, GO:0009409)
- N320_09479 (60 kDa heat shock protein, mitochondrial): involved in, ISS
- N320_03538: involved in, ISS
- N320_04413 (Heat shock 70 kDa protein): involved in, ISS

response to heat (biological process, GO:0009408)
- N320_03538: involved in, ISS
- N320_11508: involved in, ISS
- N320_04413: involved in, ISS

response to lipopolysaccharide (biological process, GO:0032496)
- N320_12928: involved in, ISS

sarcomere organization (biological process, GO:0045214)
- N320_12952: involved in, ISS (occurs in skeletal muscle myoblast)

skeletal muscle fiber development (biological process, GO:0048741)
- N320_12952: involved in, ISS (occurs in skeletal muscle myoblast)

skeletal muscle satellite cell migration (biological process, GO:1902766)
- N320_06412 (Transforming protein RhoA): involved in, ISS
- N320_04882 (Rho-related GTP-binding protein RhoC): involved in, ISS

wound healing, spreading of cells (biological process, GO:0044319)
- N320_06412: involved in, ISS
- N320_04882: involved in, ISS
